Organism: Escherichia coli K-12
Source: Gene Ontology annotations
Aspect: biological process
Evidence codes: IBA biological aspect of ancestor; IDA direct assay; IEA electronic annotation; IGI genetic interaction; IMP mutant phenotype

Genes annotated directly (11):
- avtA (valine--pyruvate aminotransferase): acts upstream of or within, IGI with ilvE PMID:7040341
- gcl (glyoxylate carboligase): involved in, IBA
- ilvB (acetohydroxy acid synthase I subunit IlvB): acts upstream of or within, IDA PMID:16326011 | involved in, IBA; IEA
- ilvC (ketol-acid reductoisomerase (NADP(+))): acts upstream of or within, IMP PMID:14832239 | involved in, IBA; IEA
- ilvD (dihydroxy-acid dehydratase): acts upstream of or within, IDA PMID:8325851 | involved in, IEA
- ilvE (branched-chain-amino-acid aminotransferase): acts upstream of or within, IDA PMID:378964 | involved in, IBA; IEA
- ilvH (acetolactate synthase/acetohydroxybutanoate synthase, regulatory subunit): acts upstream of or within, IDA PMID:2675968; IMP PMID:4612003 | involved in, IBA; IEA
- ilvI (acetolactate synthase/acetohydroxybutanoate synthase, catalytic subunit): acts upstream of or within, IDA PMID:2675968 | involved in, IBA; IEA
- ilvM (acetolactate synthase II subunit IlvM): involved in, IEA
- ilvN (acetohydroxy acid synthase I subunit IlvN): acts upstream of or within, IDA PMID:16326011 | involved in, IBA; IEA
- ivbL (ilvBN operon leader peptide): acts upstream of or within, IMP PMID:17463081

GO term: L-valine biosynthetic process
The chemical reactions and pathways resulting in the formation of valine, 2-amino-3-methylbutanoic acid.
Identifier: GO:0009099
Synonyms: valine anabolism; valine biosynthesis; valine formation; valine synthesis
Parent terms: is a pyruvate family amino acid biosynthetic process; is a branched-chain amino acid biosynthetic process
